# PMC2491722__F6

Organism: Homo sapiens
Source: Harmonizome dataset PFOCR Pathway Figure Associations 2023
Set type: pathway

Gdnf signaling pathways within the mammalian spermatogonial stem cell niche (Pathway Figure Optical Character Recognition, )

Genes (7):
GFRA1, GRB2, CREB1, GDNF, ATF1, CDK2, RET

Study: PMC2491722
Link: https://pfocr.wikipathways.org/figures/PMC2491722__F6.html
